ferrochelatase activity (GO:0004325)
Homo sapiens, miEAA, GO Annotations indirect mature

microRNAs (14):
- hsa-miR-25-3p
- hsa-miR-4668-5p
- hsa-miR-455-3p
- hsa-miR-6516-5p
- hsa-miR-658
- hsa-miR-377-5p
- hsa-miR-6499-3p
- hsa-miR-6086
- hsa-miR-6812-3p
- hsa-miR-124-3p
- hsa-miR-4537
- hsa-miR-1301-3p
- hsa-miR-16-5p
- hsa-miR-25-5p
